# extracellular matrix structural constituent

Organism: Xenopus laevis
Source: Gene Ontology annotations
Aspect: molecular function
Evidence codes: IEA electronic annotation

The action of a molecule that contributes to the structural integrity of the extracellular matrix.

Genes annotated directly: enables, IEA (23):
col1a1.L, col1a1.S, col1a2.L, col1a2.S, col24a1.L, col27a1.S, col2a1.L, col2a1.S, col3a1.S, col4a1.L, col4a2.L, col4a2.S, col4a5.L, col4a5.S, col4a6.L, col4a6.S, col5a1.L, col5a1.S, col5a2.L, col5a2.S, col5a3.L, col5a3.S, eln1.L

Further genes annotated to more specific terms (2):
ambn.S, ambn.L

Identifier: GO:0005201
Parent terms: is a structural molecule activity
Child terms with annotated genes: extracellular matrix structural constituent conferring compression resistance (2)
